# KCNK2

Organism: Homo sapiens
Source: miEAA, miRTarBase mature

microRNAs (11):
hsa-miR-24-3p hsa-miR-8061 hsa-miR-4753-3p hsa-miR-4760-5p hsa-miR-4284 hsa-miR-6809-3p hsa-miR-3682-3p hsa-miR-5696 hsa-miR-124-3p hsa-miR-4729 hsa-miR-5571-5p
